Organism: Homo sapiens
Source: DSigDB
Evidence: Therapeutic Target Database

Inhibitor (4):
BRAF, LCK, MAPK14, RAF1

Compound: ZM 336372
